7-nitroindazole
Homo sapiens, DSigDB

Evidence: PubChem bioassay activity

Targets (1):
- CYP1A2 (cytochrome P450 family 1 subfamily A member 2)
